purine nucleotide binding
Drosophila melanogaster, Gene Ontology annotations

Binding to a purine nucleotide, a compound consisting of a purine nucleoside esterified with (ortho)phosphate.

Identifier: GO:0017076
Parent terms: is a nucleotide binding
Child terms with annotated genes: guanyl nucleotide binding (167); adenyl nucleotide binding (725); purine ribonucleotide binding (833)
Aspect: molecular function
Further genes annotated only to more specific terms: 883
Evidence codes: IEA electronic annotation; ISS sequence or structural similarity

Genes annotated directly (3):
- Pepck2 (Phosphoenolpyruvate carboxykinase 2): enables, IEA
- Pepck1 (Phosphoenolpyruvate carboxykinase 1): enables, IEA
- Sps2 (Selenophosphate synthetase 2): enables, ISS PMID:11258485
